Disease: Heimler syndrome 1
Species: Caenorhabditis elegans
Database: Alliance of Genome Resources disease annotations
Description: A peroxisomal biogenesis disorder that is characterized by sensorineural hearing loss, generalised enamel hypoplasia of the permanent dentition with normal primary dentition, and nail defects and has material basis in homozygous or compound heterozygous mutations in the PEX1 gene on chromosome 7q21.
Identifier: DOID:0080623
Synonyms: bilateral sensorineural hearing loss, enamel hypoplasia and nail defects; Deafness Enamel Hypoplasia Nail Defects; Hearing Loss, Sensorineural, With Enamel Hypoplasia And Nail Defects; Heimler syndrome; HMLR1; PBD1C
Parent terms: is a autosomal recessive disease; is a peroxisomal biogenesis disorder; is a sensorineural hearing loss; is a amelogenesis imperfecta; is a Malformed Nails
Evidence codes: IEA electronic annotation

Associated genes (1):
- prx-1 (Peroxisomal ATPase PEX1): implicated via orthology, IEA based on PEX1 (Hsa)
